Butyrate Response Factor 1 (BRF1) destabilizes mRNA
Homo sapiens, Harmonizome dataset Reactome Pathways 2014

Set type: pathway

Genes (17):
AKT1, DCP1A, DCP2, DIS3, EXOSC1, EXOSC2, EXOSC3, EXOSC4, EXOSC5, EXOSC6, EXOSC7, EXOSC8, EXOSC9, MAPKAPK2, XRN1, YWHAB, ZFP36L1
